Gene set: REACTOME_DNA_DOUBLE_STRAND_BREAK_REPAIR
Species: Homo sapiens
Database: MSigDB 2026.2.Hs, Reactome pathways
Description: DNA Double-Strand Break Repair
Exact source: R-HSA-5693532

Members (209):
ABL1, ABRAXAS1, ADRM1, APBB1, ATM, ATR, ATRIP, BABAM1, BABAM2, BAP1, BARD1, BAZ1B, BLM, BRCA1, BRCA2, BRCC3, BRIP1, CCNA1, CCNA2, CDK2, CHEK1, CHEK2, CLSPN, CUL4A, CUL4B,
DCAF8L1, DCAF8L2, DCLRE1C, DDB1, DNA2, EME1, EME2, ERCC1, ERCC4, EXO1, EYA1, EYA2, EYA3, EYA4, FEN1, FIGNL1, FIRRM, GEN1, H2AX, H2BC1, H2BC10, H2BC11, H2BC12, H2BC12L, H2BC13,
H2BC14, H2BC15, H2BC17, H2BC21, H2BC26, H2BC3, H2BC4, H2BC5, H2BC6, H2BC7, H2BC8, H2BC9, H3-4, H4C1, H4C11, H4C12, H4C13, H4C14, H4C15, H4C16, H4C2, H4C3, H4C4, H4C5, H4C6,
H4C8, H4C9, HERC2, HUS1, KAT5, KDM4A, KDM4B, KPNA2, LIG1, LIG3, LIG4, MAPK8, MDC1, MRE11, MUS81, NBN, NHEJ1, NSD2, PALB2, PARP1, PARP2, PAXIP1, PCNA, PHF6, PIAS4,
POLD1, POLD2, POLD3, POLD4, POLE, POLE2, POLE3, POLE4, POLH, POLK, POLL, POLM, POLQ, PPP4C, PPP4R2, PPP5C, PRKDC, PSMA1, PSMA2, PSMA3, PSMA4, PSMA5, PSMA6, PSMA7, PSMB1,
PSMB2, PSMB3, PSMB4, PSMB5, PSMB6, PSMB7, PSMC1, PSMC2, PSMC3, PSMC4, PSMC5, PSMC6, PSMD1, PSMD11, PSMD12, PSMD13, PSMD14, PSMD2, PSMD3, PSMD6, PSMD7, PSMD8, RAD1, RAD17, RAD50,
RAD51, RAD51AP1, RAD51B, RAD51C, RAD51D, RAD52, RAD9A, RAD9B, RBBP8, RBX1, RFC1, RFC2, RFC3, RFC4, RFC5, RHNO1, RIF1, RMI1, RMI2, RNF168, RNF4, RNF8, RPA1, RPA2, RPA3,
RPS27A, RTEL1, SEM1, SIRT6, SLX1A, SLX1B, SLX4, SMARCA5, SPIDR, SUMO1, SUMO2, TDP1, TDP2, TIMELESS, TIPIN, TOP3A, TOPBP1, TP53, TP53BP1, UBA52, UBB, UBC, UBE2I, UBE2N, UBE2V2,
UBXN1, UIMC1, WRN, XRCC1, XRCC2, XRCC3, XRCC4, XRCC5, XRCC6
